# [3H]DIZOCILPINE

Organism: Homo sapiens
Source: DGIdb

Targets (5):
- GRIN1 (glutamate ionotropic receptor NMDA type subunit 1): inhibitor; GuideToPharmacology
- GRIN2A (glutamate ionotropic receptor NMDA type subunit 2A): blocker; GuideToPharmacology
- GRIN2B (glutamate ionotropic receptor NMDA type subunit 2B): blocker; GuideToPharmacology
- GRIN2C (glutamate ionotropic receptor NMDA type subunit 2C): blocker; GuideToPharmacology
- GRIN2D (glutamate ionotropic receptor NMDA type subunit 2D): blocker; GuideToPharmacology
